Curated Gene Ontology annotations of one organism
Evidence codes: EXP inferred from experiment; ISS sequence or structural similarity

Golgi membrane (cellular component, GO:0000139)
- ATG9 (Autophagy-related protein 9): located in, ISS

Set1C/COMPASS complex (cellular component, GO:0048188)
- SET1 (Histone-lysine N-methyltransferase, H3 lysine-4 specific): part of, ISS

cytoplasm (cellular component, GO:0005737)
- ATG13 (Autophagy-related protein 13): located in, ISS
- DUS3 (tRNA-dihydrouridine(47) synthase [NAD(P)(+)]): located in, ISS
- ATG1 (Serine/threonine-protein kinase ATG1): located in, ISS
- ATG4 (Probable cysteine protease ATG4): located in, ISS
- YAE1 (Protein YAE1): located in, ISS
- SFH5 (Phosphatidylinositol transfer protein SFH5): located in, ISS
- BUD32 (EKC/KEOPS complex subunit BUD32): located in, ISS
- PNO1 (Pre-rRNA-processing protein PNO1): located in, ISS
- CIMG_05732 (Leucine aminopeptidase 2): located in, ISS

cytoplasmic vesicle membrane (cellular component, GO:0030659)
- ATG9: located in, ISS

cytosol (cellular component, GO:0005829)
- NCS2 (Cytoplasmic tRNA 2-thiolation protein 2): located in, ISS

endoplasmic reticulum membrane (cellular component, GO:0005789)
- ALG8 (Dolichyl pyrophosphate Glc1Man9GlcNAc2 alpha-1,3-glucosyltransferase): located in, ISS; is active in, ISS
- SFH5: located in, ISS
- ATG2 (Autophagy-related protein 2): located in, ISS
- ATG9: located in, ISS

glyoxysome (cellular component, GO:0009514)
- ICL1 (Isocitrate lyase): located in, ISS

mitochondrial inner membrane (cellular component, GO:0005743)
- COX16 (Cytochrome c oxidase assembly protein COX16, mitochondrial): located in, ISS

mitochondrial matrix (cellular component, GO:0005759)
- CPA1 (Carbamoyl phosphate synthase arginine-specific small chain): located in, ISS
- CAF17 (Iron-sulfur cluster assembly factor IBA57 homolog, mitochondrial): located in, ISS

mitochondrial outer membrane (cellular component, GO:0005741)
- CBR1 (NADH-cytochrome b5 reductase 1): located in, ISS

molybdopterin synthase complex (cellular component, GO:1990140)
- cnxH (Molybdopterin synthase catalytic subunit): part of, ISS

nucleus (cellular component, GO:0005634)
- CHL1 (ATP-dependent DNA helicase CHL1): located in, ISS
- DUS3: located in, ISS
- MPH1 (ATP-dependent DNA helicase MPH1): located in, ISS
- ATG4: located in, ISS
- YAE1: located in, ISS
- LIG4 (DNA ligase 4): located in, ISS
- BUD32: located in, ISS
- CIMG_05732: located in, ISS

phagophore assembly site (cellular component, GO:0000407)
- ATG13: located in, ISS
- ATG4: located in, ISS

phagophore assembly site membrane (cellular component, GO:0034045)
- ATG1: located in, ISS
- ATG2: located in, ISS
- ATG9: located in, ISS

vacuolar membrane (cellular component, GO:0005774)
- ATG8 (Autophagy-related protein 8): located in, ISS

Mo-molybdopterin cofactor biosynthetic process (biological process, GO:0006777)
- cnxH: involved in, ISS

dolichol-linked oligosaccharide biosynthetic process (biological process, GO:0006488)
- ALG8: involved in, ISS

double-strand break repair via classical nonhomologous end joining (biological process, GO:0097680)
- LIG4: involved in, ISS

iron-sulfur cluster assembly (biological process, GO:0016226)
- NAR1 (Cytosolic Fe-S cluster assembly factor NAR1): involved in, ISS

peptide catabolic process (biological process, GO:0043171)
- CIMG_05732: involved in, ISS

protein N-linked glycosylation (biological process, GO:0006487)
- ALG8: involved in, ISS

protein histidyl modification to diphthamide (biological process, GO:0017183)
- CBR1: involved in, ISS

protein maturation (biological process, GO:0051604)
- YAE1: involved in, ISS

tRNA thio-modification (biological process, GO:0034227)
- NCS2: involved in, ISS

tRNA wobble base 5-methoxycarbonylmethyl-2-thiouridinylation (biological process, GO:0002926)
- CBR1: involved in, ISS

tRNA wobble uridine modification (biological process, GO:0002098)
- NCS2: involved in, ISS

3'-5' DNA helicase activity (molecular function, GO:0043138)
- MPH1: enables, ISS

5'-3' DNA helicase activity (molecular function, GO:0043139)
- CHL1: enables, ISS

ATP hydrolysis activity (molecular function, GO:0016887)
- CHL1: enables, ISS
- MPH1: enables, ISS
- INO80 (Chromatin-remodeling ATPase INO80): enables, ISS
- SPB4 (ATP-dependent rRNA helicase SPB4): enables, ISS
- RRP3 (ATP-dependent rRNA helicase RRP3): enables, ISS

DNA ligase (ATP) activity (molecular function, GO:0003910)
- LIG4: enables, ISS

NADH dehydrogenase activity (molecular function, GO:0003954)
- CBR1: enables, ISS

RNA binding (molecular function, GO:0003723)
- SET1: enables, ISS

alanine racemase activity (molecular function, GO:0008784)
- cocA (Alanine racemase cocA): enables, EXP PMID:40387549

aminopeptidase activity (molecular function, GO:0004177)
- CIMG_05732: enables, ISS

arginase activity (molecular function, GO:0004053)
- ARG (Arginase): enables, ISS

carbamoyl-phosphate synthase (glutamine-hydrolyzing) activity (molecular function, GO:0004088)
- CPA1: enables, ISS

cytochrome-b5 reductase activity, acting on NAD(P)H (molecular function, GO:0004128)
- CBR1: enables, ISS

cytochrome-b5 reductase activity, acting on NADH (molecular function, GO:0090524)
- CBR1: enables, ISS

dolichyl pyrophosphate Glc1Man9GlcNAc2 alpha-1,3-glucosyltransferase activity (molecular function, GO:0042283)
- ALG8: enables, ISS

epoxide hydrolase activity (molecular function, GO:0004301)
- CIMG_05732: enables, ISS

glutaminase activity (molecular function, GO:0004359)
- CPA1: enables, ISS

histone H3K4 trimethyltransferase activity (molecular function, GO:0140999)
- SET1: enables, ISS

iron-sulfur cluster binding (molecular function, GO:0051536)
- NAR1: enables, ISS

isocitrate lyase activity (molecular function, GO:0004451)
- ICL1: enables, ISS

mRNA dihydrouridine synthase activity (molecular function, GO:0106414)
- DUS3: enables, ISS

methylisocitrate lyase activity (molecular function, GO:0046421)
- ICL1: enables, ISS

molybdopterin synthase activity (molecular function, GO:0030366)
- cnxH: contributes to, ISS

protein serine kinase activity (molecular function, GO:0106310)
- ATG1: enables, ISS
- HOG1 (Mitogen-activated protein kinase HOG1): enables, ISS
- BUD32: enables, ISS

sphingomyelin phosphodiesterase D activity (molecular function, GO:0050290)
- CIMG_06182 (Sphingomyelinase D): enables, ISS

zinc ion binding (molecular function, GO:0008270)
- CIMG_05732: enables, ISS

Organism: Coccidioides immitis RS
